Kinase: SYK (spleen associated tyrosine kinase)
Species: Homo sapiens
Database: KEA3, ARCHS4.coexp library
Content: genes co-expressed with the kinase across public RNA-seq samples

Co-expressed genes (300):
ABCA7, ABTB1, ADA2, ADAM8, ADCY7, ADGRE1, ADGRE2, ADGRE3, ADGRE5, AIF1, AKNA, ALOX5, AOAH, AP5B1, APBB1IP, APOBR, ARAP1, ARHGAP25, ARHGAP27, ARHGAP30, ARHGAP4, ARHGAP45, ARHGAP9, ARHGEF1, ARPC1B,
ARRB2, ATG16L2, ATP2A3, BST1, BTK, C5AR1, CASP1, CCDC69, CCDC88B, CCR1, CCR2, CD14, CD180, CD19, CD1D, CD300LB, CD300LF, CD37, CD4, CD53, CD68, CD74, CD79A, CD79B, CEACAM3,
CFP, CHST11, CHST15, CIITA, CLEC12A, CLEC7A, CNPY3, CORO1A, COTL1, CPPED1, CR1, CSF1R, CSF2RB, CSF3R, CSK, CTSS, CXCR1, CXCR2, CYBA, CYBB, CYTH1, CYTH4, DENND3, DOCK2, DOCK8,
DOK3, DPEP2, EFHD2, EHBP1L1, ELF4, EMILIN2, EVI2B, FAM53B, FAM78A, FCER1G, FCGR2B, FCGR2C, FCGRT, FCN1, FERMT3, FES, FGD2, FGD3, FGL2, FGR, FLI1, FMNL1, FPR1, FPR2, FRAT1,
FUT7, GAPT, GCA, GLT1D1, GMIP, GNAI2, GPSM3, GRB2, GRK2, GRK6, GRN, HCK, HCLS1, HK3, HLA-A, HLA-B, HLA-DMA, HLA-DMB, HLA-DOA, HLA-DPA1, HLA-DPB1, HLA-DQB1, HLA-DRA, HLA-DRB1, HLA-DRB3,
HLA-E, HSH2D, HVCN1, ICAM3, IFI30, IGSF6, IL10RA, IL16, IL17RA, IL4R, IL6R, INPP5D, IRAK3, IRF5, ITGAM, ITGAX, ITGB2, JAML, KCNAB2, KCNE3, KCNQ1, KLF13, LAIR1, LAPTM5, LAT2,
LCP1, LCP2, LGALS9, LILRA1, LILRA2, LILRA6, LILRB1, LILRB2, LILRB3, LIMD2, LRCH4, LRRC25, LRRK2, LSP1, LST1, LY86, LYL1, LYN, LYZ, MACROH2A1, MAN2B1, MAP3K3, MCL1, MICAL1, MNDA,
MOB3A, MPEG1, MS4A6A, MXD1, MYO1F, MYO1G, MYO9B, NADK, NAIP, NBEAL2, NCF1, NCF1B, NCF1C, NCF2, NCF4, NFAM1, NFE2, NLRC4, NOD2, NPL, NRROS, OAZ1, OSCAR, P2RX1, P2RY13,
PARVG, PIK3AP1, PIK3CD, PIK3CG, PIK3R5, PILRA, PLBD1, PLCB2, PLEK, PLEKHA2, PLEKHO1, PLEKHO2, PLXNC1, PPM1M, PPP1R18, PRAM1, PREX1, PRKCD, PSD4, PSTPIP1, PTAFR, PTK2B, PTPN6, PTPRC, PTPRE,
PTPRJ, R3HDM4, RAC2, RAPGEF1, RASGRP2, RASGRP4, RASSF2, RCSD1, RELT, RGS19, RHOG, RIN3, RIPOR2, RPS6KA1, SASH3, SECTM1, SELL, SH3BP1, SH3BP2, SHKBP1, SIGLEC10, SIGLEC14, SIGLEC5, SIGLEC9, SIPA1,
SIRPB1, SIRPB2, SLC12A9, SLC15A3, SLC6A6, SLC7A7, SMAP2, SORL1, SPI1, SPN, SRGN, SSH2, STAT6, STK10, STK40, STXBP2, TBXAS1, TCIRG1, TFEB, TGFB1, THEMIS2, TLN1, TLR1, TLR2, TLR4,
TLR6, TLR8, TMC6, TMEM154, TNFRSF10C, TNFRSF1B, TNFSF13, TRANK1, TTC7A, TXNIP, TYK2, TYMP, TYROBP, UBA7, UNC13D, UNC93B1, VASP, VNN2, WAS, WDFY4, WIPF1, XPO6, ZBTB7B, ZDHHC18, ZYX
